# Elevated cancer antigen 125 [CA 125]

Organism: Homo sapiens
Source: Enrichr library PheWeb 2019
Set type: genes mapped to variants associated with a trait
Resource: http://pheweb.sph.umich.edu/

Genes (13):
- TNPO3 (transportin 3)
- ERC2 (ELKS/RAB6-interacting/CAST family member 2)
- ZDHHC7 (zDHHC palmitoyltransferase 7)
- BCAS1 (brain enriched myelin associated protein 1)
- ZNF254 (zinc finger protein 254)
- NCAM2 (neural cell adhesion molecule 2)
- IRF5 (interferon regulatory factor 5)
- RNF14 (ring finger protein 14)
- CCNB3 (cyclin B3)
- ACTL7B (actin like 7B)
- IGF2BP3 (insulin like growth factor 2 mRNA binding protein 3)
- MARCHF1 (membrane associated ring-CH-type finger 1)
- CLCN5 (Cl-/H+ antiporter 5)
